GO term: regulation of natural killer cell differentiation
Species: Mus musculus
Database: Gene Ontology annotations
Description: Any process that modulates the frequency, rate or extent of natural killer cell differentiation.
Identifier: GO:0032823
Synonyms: regulation of NK cell differentiation
Parent terms: is a regulation of natural killer cell activation; is a regulation of lymphocyte differentiation
Regulates: regulates natural killer cell differentiation
Child terms with annotated genes: negative regulation of natural killer cell differentiation (4); positive regulation of natural killer cell differentiation (12)
Aspect: biological process
Evidence codes: IEA electronic annotation; IMP mutant phenotype

Genes annotated directly (3):
- Lgals9 (lectin, galactose binding, soluble 9): involved in, IMP (occurs in spleen; occurs in liver) PMID:23408620
- Prdm1 (PR domain containing 1, with ZNF domain): involved in, IMP PMID:27102484; IEA
- Zfp683 (zinc finger protein 683): involved in, IMP (part of immune response) PMID:22885984; IMP PMID:27102484; IEA

Further genes annotated to more specific terms (16):
Il21, Il15ra, Pglyrp1, Tox, Il15, Axl, Stat5b, Rasgrp1, Gas6, Zbtb1, Stat5a, Pglyrp3, Pglyrp4, Flt3l, Pglyrp2, Irf1
